# positive regulation of endothelial cell chemotaxis

Organism: Homo sapiens
Source: Gene Ontology annotations
Aspect: biological process
Evidence codes: IDA direct assay; IEA electronic annotation; IGI genetic interaction; IMP mutant phenotype; ISS sequence or structural similarity

Any process that activates or increases the frequency, rate or extent of endothelial cell chemotaxis.

Genes annotated directly (13):
- KDR (kinase insert domain receptor): involved in, IDA (results in movement of vein endothelial cell; part of cellular response to vascular endothelial growth factor stimulus) PMID:21885851
- SEMA5A (semaphorin 5A): involved in, ISS
- VEGFA (vascular endothelial growth factor A): involved in, IDA (occurs in endothelial cell of umbilical vein; part of positive regulation of blood vessel endothelial cell migration) PMID:20497126
- MET (MET proto-oncogene, receptor tyrosine kinase): involved in, IMP PMID:19850054
- PRKD2 (protein kinase D2): involved in, IMP (part of positive regulation of blood vessel endothelial cell migration; occurs in endothelial cell of umbilical vein; part of positive regulation of angiogenesis; part of cellular response to vascular endothelial growth factor stimulus) PMID:18440775; IGI with PRKD1 (occurs in endothelial cell of umbilical vein; part of positive regulation of blood vessel endothelial cell migration) PMID:20497126; IEA
- TMSB4X (thymosin beta 4 X-linked): involved in, IDA PMID:21106936
- P2RX4 (purinergic receptor P2X 4): involved in, IMP (has input TMSB4X) PMID:21106936
- FGF2 (fibroblast growth factor 2): involved in, IGI with SMOC2 PMID:16774925
- HSPB1 (heat shock protein family B (small) member 1): involved in, IMP (part of positive regulation of blood vessel endothelial cell migration; occurs in endothelial cell of umbilical vein; part of positive regulation of angiogenesis; part of cellular response to vascular endothelial growth factor stimulus) PMID:18440775
- PRKD1 (protein kinase D1): involved in, IMP (part of positive regulation of blood vessel endothelial cell migration; occurs in endothelial cell of umbilical vein; part of positive regulation of angiogenesis; part of cellular response to vascular endothelial growth factor stimulus) PMID:18440775; IGI with PRKD2 (occurs in endothelial cell of umbilical vein; part of positive regulation of blood vessel endothelial cell migration) PMID:20497126; IEA
- LGMN (legumain): involved in, IDA (part of positive regulation of wound healing; occurs in vein endothelial cell) PMID:18377911
- SMOC2 (SPARC related modular calcium binding 2): involved in, IGI with FGF2 PMID:16774925
- FGFR1 (fibroblast growth factor receptor 1): involved in, IDA (results in movement of vein endothelial cell; part of cellular response to fibroblast growth factor stimulus) PMID:21885851

Further genes annotated to more specific terms (2):
- FGF18 (fibroblast growth factor 18)
- FGF16 (fibroblast growth factor 16)

Identifier: GO:2001028
Parent terms: is a positive regulation of endothelial cell migration; is a positive regulation of chemotaxis; is a regulation of endothelial cell chemotaxis
Regulates: positively regulates endothelial cell chemotaxis
Child terms with annotated genes: positive regulation of endothelial cell chemotaxis by VEGF-activated vascular endothelial growth factor receptor signaling pathway (1); positive regulation of endothelial cell chemotaxis to fibroblast growth factor (3)
